PMC7981264-NIHMS1666748-supplement-1666748 Supp Data9.xlsx-Terms With Genes Up Grade Renal-Symbol
Homo sapiens, Enrichr library Rummagene signatures

Study: PMC7981264
Set type: gene sets mined from supplementary tables of open-access papers
Resource: https://rummagene.com/

Labelled up (961):
RAB2B, CUL2, ACOX3, KIF21A, BPNT2, MAGED2, EIF2B1, NOL6, DNAJC14, RPLP0, RPL13, GOLM1, HSPA5, ME2, CORO1A, SLC4A7, BAIAP2L1, DDX54, PGAM5, CSTA, CHORDC1, ABHD12, FMNL1, SPINT2, NCS1,
RPL10A, DNAJC7, TYROBP, SEC22A, PTRH2, EEA1, APOBEC3D, PNO1, HSPH1, ATP6AP2, RPS16, DNAJC3, CPD, BET1, DDX20, PDXDC2P, CEBPZOS, CHEK2, METTL2B, LARP1, CYBB, NDC1, TM9SF2, WDR36, FCGR2B,
UXT, RAB6A, CARD11, RBM34, TNFAIP8, PRKDC, RPS5, ARF5, RPL18, UFC1, NOC2L, UBASH3B, EIF4B, HAVCR1, FAM20C, PEX14, RUFY3, TRIP12, PYCR1, GAL3ST1, PUM3, NME2, UPP1, CHD1, TXNDC12,
PPA1, SKAP1, TXNDC9, HMOX2, RAB31, POP1, FMNL2, ARF1, HLA-DMB, YIPF3, MOV10, HK2, GPBP1, SQSTM1, ABCC2, CD48, ARHGAP4, RNF213, OGFOD3, SSR4, PGRMC2, STAT2, TCOF1, MSTO1, MBOAT7,
BCAP31, TSLIG1, FAF2, PTGES, TYK2, PLEKHA5, SULT1A4, YKT6, NPEPL1, POFUT2, KIF3A, RPS3A, PPAN-P2RY11, SELENOK, FAM114A2, TRIM16, SEC22B, BRIX1, MGAT2, ITGB7, IFIH1, PDIA5, LY6E, APOBR, ALDH18A1,
NMT1, PABPC3, MTDH, LAIR2, SULF2, SEC23IP, OLFM4, AARS1, HS2ST1, RNASET2, MAGT1, DNAJB11, SEC63, NCKAP1L, CDCP1, CKAP4, PLOD2, ITGB2, NME1-NME2, SEMA4A, RPL7, CEBPB, SFN, NOL11, TMEM161A,
TMEM214, HTATIP2, RMDN3, MAPKAPK2, COPB2, G6PD, EIF3A, DOCK10, NCF2, IPO7, ACOT8, SERPINB10, URB1, PARP1, UNC93B1, VAMP7, RCN1, CHPF2, MNAT1, RAB35, BASP1, SDAD1, RPS18, RPN2, VAV1,
B4GALT1, HK3, COMT, UAP1, PPAN, PABPC1, TBK1, RPL17, GFPT2, PIGK, DNASE2, LMAN2L, PABPC4, TBC1D22A, CASP6, YTHDC2, RAB3D, IFI30, SPINT1, FCGR2C, GCA, SSR1, CEP131, HVCN1, TMED2,
ERP29, ARFGEF3, CEP55, KCTD5, WDR43, ATP1B1, GLRX3, BYSL, GBP3, TAPBP, XPOT, RAB6C, METTL2A, SELENOS, ZMPSTE24, VPS35, DOK3, SULT1A1, RUFY1, FCGR2A, SEC23B, YARS2, RAB42, PAIP2, PWP2,
DNAJB12, TMEM147, NOP16, AP3B2, MYOF, ESF1, PNKD, CISD1, GCN1, CASP4, BRI3, STIM1, NUCB2, GBA1, IL4I1, DTX3L, RPL9, LPGAT1, RPL13A, RCL1, NRBF2, STT3A, VKORC1, RPLP0P6, REEP5,
CLCC1, PRDX4, NT5C3A, SRPRA, VMP1, STAT1, COPA, BPI, PON2, APBB1IP, ABCD3, EEF1G, DSP, HDLBP, JPT1, GALNT2, GOLPH3L, MON2, DRG1, GTPBP4, DNAJC5, COG1, UBR4, PTPN2, ARFGAP1,
MSR1, COLGALT1, HM13, SLC7A5, STXBP2, CARS1, SEC62, PLIN3, PEX12, EIF3L, ATAD3B, FYB1, RPS26P11, CCZ1B, SMC2, RAB1B, MANF, ABT1, MOSPD2, EDEM3, CASP3, USP9X, LGALS9B, YIPF6, RACK1,
FLAD1, RPS7, VAMP8, GSDME, MCTS1, NAT10, NOMO1, DDX6, ADAR, RPP30, GBP2, SH3BGRL3, ERGIC1, RPS10, CACYBP, HACD2, LYN, DIAPH1, PARP14, NSUN2, TMED3, CNNM4, TCTN3, RPSA2, VDAC2,
KIF2A, RPN1, MYDGF, SYNGR2, LILRA4, TRIM16L, CD44, EIF3K, MIEN1, CLPTM1, TOMM7, MIA3, FABP6, IL18, SLC30A6, SMN2, RAB32, MINPP1, TMEM63B, FNDC3B, PDE10A, CASP8, ERAP1, HSP90AB1, XIAP,
SPCS3, GALNT7, TXLNA, LGALS3BP, MRTO4, NAMPT, LY75, BCCIP, LILRB5, APOBEC3G, TFIP11, HSP90B1, APOBEC3F, TMUB1, ST3GAL1, ZBTB7B, WDR75, PARVG, PIGT, STX16, BSG, PVR, SEC24D, FAM3C, OCIAD2,
POLR3A, SEMA3C, NAA50, SLC39A11, MAGED1, S100A9, ARFGEF2, BTK, SLC12A9, PYHIN1, GBP1, WNK3, GPX8, APOL1, PKP3, MAN1B1, ATP2A2, SLC35B2, RPS9, IRAK1, ABCD1, OS9, FERMT3, TARS1, USP30,
ATG9A, HNRNPAB, HSP90AB3P, TTYH3, PLCB2, B3GAT3, MYBBP1A, CEMIP2, COPB1, SOAT1, PES1, MMS19, AP3D1, CPOX, SLC16A3, SLFN11, FTSJ3, LETMD1, RPS13, ACACA, RPAP3, RPL7L1, AAGAB, TFB2M, UBA6,
ANGPTL4, MCM5, NPC1, BOLA2B, LCP2, TBXAS1, TPST1, DHCR24, SRFBP1, TPST2, LPCAT3, ARCN1, ARF3, HLA-DMA, TMTC3, POR, FKBP4, SLC1A5, ABCE1, MYO1G, ACSL3, ITGAL, PLAU, SNAP23, CERS2,
SULT1A2, CRTAP, APOBEC3H, UBE3B, RAB2A, CCNT1, NUCB1, CHSY1, MON1B, LY75-CD302, RAB3GAP1, THEMIS2, TARS2, PRKCB, ARPC1B, S100A11, HSP90B2P, GCC2, IGFBP1, EBNA1BP2, PLOD3, MYO1F, PSME4, RRP8, PLA2G12B,
SULT1A3, NIP7, MCM6, TMED5, HK1, STK4, RPS26, CCDC47, DOCK2, NOLC1, TCIRG1, LGALS9C, ACSL4, RANGAP1, CASP5, FCGR3B, CCPG1, LPCAT1, NCEH1, QSOX2, LMAN2, CHMP4B, SLC34A2, RHOG, DPP9,
NOP14, NOB1, SERPINE1, MNDA, LILRA1, TMEM165, ZDHHC13, DOCK5, APOL2, USO1, PLEK, GOLM2, POLD1, ANKLE2, ACSL5, OSBPL8, SLC15A4, GNL2, POP4, OTUD6B, TOMM40, LARP1B, DENR, KRR1, NAA25,
RAC2, RPS15A, RPL24, UGGT1, CISD2, IMPDH1, SCAMP3, DHFR, XPR1, TLR2, EIF3CL, COG8, CORO7, HMGCS1, ZNF622, DOP1B, RHOF, FCGR1BP, RPS4X, ASPH, RSL1D1, XRN1, CNOT1, RPL3, STC1,
FGD3, PTPN6, KYNU, GSPT2, SYAP1, INO80B, TRAM1, IGF2R, ABCC1, NCF1C, NDUFAF6, ERGIC3, PEX11B, CLIP1, AIFM2, HPS3, OSTC, NOMO3, VEZT, DKC1, KCNAB1, CHTOP, JAGN1, EIF3F, CNPY2,
EIF3C, FCER1G, LARP4, FASN, SLC25A32, RAB8A, PDIA6, PPIB, YIPF4, CIRSR, GPAA1, AVL9, HARS1, P4HB, B4GALT7, SKAP2, OTULIN, POLRMT, LILRA3, RPL26, IMP4, NPM3, PLCH1, USP9Y, PTPN1,
PXMP2, TSPO, COPG1, RPS3, RPL26L1, PRKCSH, EEF1D, TRIP13, PARP9, CANT1, RPL21, STAT3, HSPA8, CLGN, EIF3E, IFI35, ATP1A1, RAB22A, EFHD2, LIMK1, RPL5, PLSCR1, CLPP, STX5, YIPF5,
GNB1L, PTPN7, PDXDC1, ERRFI1, APMAP, ATL2, MGAT1, NIFK, LILRA2, CHMP4BP1, COL22A1, ALOX5, PDCD11, TOR4A, LRRC59, ICAM1, LTBR, NOP2, SLC35E1, RNF121, AP3B1, SMG1, NOP56, GRB2, SLFN13,
RAB1C, PLOD1, PCOLCE2, GORAB, IDE, NUP205, PARN, STX6, TRIM25, BOLA2, COG7, SLC33A1, TMCO1, EMC7, GBP5, NAIP, PAM, PDZD8, RAB6D, ARFGEF1, FCGR1A, TRAFD1, STEAP3, NOP53, HARS2,
ERGIC2, UGDH, HEATR1, RHOC, EIF3M, ERO1B, ZFPL1, CRYBG1, RPS8, CTSL, B4GALT4, RER1, SLC30A5, ITGAM, OAS2, MAD2L1, HSPA4, RAB4B, CBFB, DERA, SMG5, RAB8B, SLC38A10, KMO, BET1L,
ITPR3, ARF4, SPCS2, KRI1, TGOLN2, GRPEL1, SRC, RRBP1, CLPTM1L, SEC61B, NAA15, WNK1, SIL1, KIFAP3, SLC60A2, SSR3, FZD6, NCLN, NUP155, NOMO2, KIF5B, KIF1B, HLA-DQA1, PTPRC, LILRA6,
SEC61A1, MAN2A2, ARID3A, NUP210, KCTD3, DHRS7B, POC1B-GALNT4, ARPC4, NMI, GDF15, HSPA13, COG4, CYRIB, LILRB2, RTN1, RRP12, RAB9A, SGPL1, CALR, RPS27, ATP6V0D1, P4HA2, PSMG1, RPS6, DDX10,
RAB3GAP2, LGALS9, SMN1, EIF3B, LILRB1, RHEB, MAN2A1, GOSR1, TPD52, RPS2, DDX27, DERL1, PUS1, RRP1B, GOLGA3, SPP1, PDIA4, STAT4, LIMK2, ACBD3, GANAB, RBCK1, CAMP, STARD3, AP3S1,
ALG6, GOLGB1, YARS1, PSMG2, TELO2, GMIP, TM9SF4, TMEM63A, CD5, PEX13, CD74, EIF4A1, MGST1, RAB43, KIAA0319L, ARHGAP9, CNPY3, DDX18, TAP2, NCF1B, OCRL, CD63, IARS1, RARS1, PI4KB,
NPM1, RPF2, GNPAT, ETF1, SLC9A9, ACACB, TSR1, CYBA, NME1, ATAD3A, GORASP2, G3BP1, MPO, FAM162A, RAB6B, BMS1, SRA1, PIGU, SRPRB, CAD, RPL18A, PSTPIP1, DHFR2, SLC6A6, XPO5,
AGPS, YME1L1, EBAG9, ERP44, CEBPZ, DHX58, CANX, RIOK2, ATP2C1, SRP68, TMX3, GHITM, RPL4, ATP2A3, LTV1, SLC25A28, COG5, TNPO3, BIRC8, CD82, NNMT, LAIR1, RAB24, PYCR2, PRRC1,
HSD17B4, TMED9, NAP1L1, ANO6, RBM28, IGF2BP1, PARP4, UGGT2, NRDC, RPL15, GALNT3, RRS1, FKBP11, TMED10, CNOT8, EIF3I, PDIA3, NME2P1, NUFIP2, TBC1D2, LNPEP, GGCX, PI4K2A, OSMR, RAB10,
TAOK3, HSD3B7, SCYL1, TBL2, PAPSS2, STRAP, SPTY2D1, NOC3L, RPSA, UTP18, HLA-DQA2, COPZ1, MYO9B, CAND1, CAPZA1, KCNAB2, SEC24A, EEF2, IER3IP1, CCZ1, PYCARD, COPG2, APOBEC3B, TTC1, DDX41,
PLBD1, MET, TXNRD1, RAB1A, KPNB1, KIDINS220, PIGS, FCGR3A, ARL1, LPCAT2, GBF1, ATP13A1, ATP1A3, MMP14, RPL22L1, P4HA1, SDF2L1, NCF4, GFPT1, RPS25, IGF2BP3, M6PR, VDAC1, GALNT4, HCK,
DDX21, ABHD16A, DDOST, PLBD2, NUDC, PLP2, HKDC1, HYOU1, RIC8A, OSBPL3, NCF1, ITGAX, TMED4, EIF4G1, EMC1, PTGES3, SPATA2, RPL27, DENND2D, LSP1, SLC7A7, MLEC, CTSV, ACBD5, TAP1,
CERS5, SCARB2, TMEM179B, YIPF1, ITGAV, ARMCX3, ATAD3C, GOLPH3, PSME3, PTPRF, RIPK2
